NADH binding
Dictyostelium discoideum, Gene Ontology annotations

Binding to the reduced form, NADH, of nicotinamide adenine dinucleotide, a coenzyme involved in many redox and biosynthetic reactions.

Identifier: GO:0070404
Synonyms: NAD (reduced) binding; reduced NAD binding; reduced nicotinamide adenine dinucleotide binding
Parent terms: is a anion binding; is a NAD binding
Aspect: molecular function
Evidence codes: IBA biological aspect of ancestor

Genes annotated directly (1):
- qdpr (dihydropteridine reductase): enables, IBA
